Organism: Homo sapiens
Source: miEAA, miRPathDB WikiPathways mature

microRNAs (2):
- hsa-miR-125b-5p
- hsa-miR-146a-5p

microRNA set: Eicosanoid Synthesis
